# regulation of protein catabolic process

Organism: Homo sapiens
Source: Harmonizome dataset GO Biological Process Annotations 2025
Set type: biological process
Association: gene-biological process associations from curated gene annotations
Measurement: association by literature curation

Any process that modulates the frequency, rate or extent of the chemical reactions and pathways resulting in the breakdown of a protein by the destruction of the native, active configuration, with or without the hydrolysis of peptide bonds. (Gene Ontology, GO_0042176)

Genes (130):
ZNF268 NEDD4 EEF1A1 TIPARP ATG7 C4BPA DDB1 EEF1A2 NQO1 UBXN2A PRKCG PRKCA FOXO1 CREBRF APOE FURIN VPS35 PHF20L1 TNFSF12 MDM4 CYP51A1 VCP OAZ1 RAB7A UCHL5
TSPAN5 BARD1 PSMD14 PINK1 GSK3A AGAP2 CUL4A PSME1 CSNK2A2 TNFAIP3 PROC DTL ADGRB1 TSPAN15 OAZ2 PKD1 RGPD1 CDK5RAP3 RBX1 SERPINB12 NKD1 STX5 C4BPB HSP90AA1 PSME3
NELL1 DCAF1 ASB9 TNF CTSA AZIN1 AMER1 TRIM40 OAZ3 PPP2R3A DAB2IP SF3B3 TMF1 DAOA USP14 WDR91 INS CPAMD8 PRICKLE1 ASB5 SIRT2 PLK2 WNT5A UBB MDM2
GFAP SORL1 NSF VPS28 MSN ASB11 TSPAN17 GPC3 EGFR GSK3B TMEM9 CSNK2A3 IDE PHB1 SNX3 SLC25A21 IRAK3 PRKN DNAAF4 CHMP6 FLNA ATP13A2 MAD2L2 RHBDD1 DACT1
FAF1 RNF41 EZR PSME2 ATRAID RHBDF1 NUDT15 EGLN2 HMGCR RDX TRIM32 PDZD2 NDUFA13 GPX1 VGLL4 SEC22B SACK1D CENATAC ZDHHC2 AZIN2 RIC1 FMN2 AXIN1 CDKN1B MAD2L1
CHEK2 VPS11 SNX12 SNF8 HGS

Link: http://amigo.geneontology.org/amigo/term/GO:0042176
